# Netrin-1 signaling

Organism: Homo sapiens
Source: Harmonizome dataset Reactome Pathways 2024
Set type: pathway
Association: protein-pathway associations from curated pathways
Measurement: association by literature curation

Genes (44):
- ABLIM1 (actin binding LIM protein 1)
- ABLIM2 (actin binding LIM protein family member 2)
- ABLIM3 (actin binding LIM protein family member 3)
- AGAP2 (ArfGAP with GTPase domain, ankyrin repeat and PH domain 2)
- CDC42 (cell division cycle 42)
- DCC (DCC netrin 1 receptor)
- DOCK1 (dedicator of cytokinesis 1)
- DSCAM (DS cell adhesion molecule)
- DSCAML1 (DS cell adhesion molecule like 1)
- EZR (ezrin)
- FYN (FYN proto-oncogene, Src family tyrosine kinase)
- HJV (hemojuvelin BMP co-receptor)
- MYO10 (myosin X)
- NCK1 (NCK adaptor protein 1)
- NEO1 (neogenin 1)
- NTN1 (netrin 1)
- NTN4 (netrin 4)
- PITPNA (phosphatidylinositol transfer protein alpha)
- PLCG1 (phospholipase C gamma 1)
- PRKCQ (protein kinase C theta)
- PTK2 (protein tyrosine kinase 2)
- PTPN11 (protein tyrosine phosphatase non-receptor type 11)
- RAC1 (Rac family small GTPase 1)
- RGMA (repulsive guidance molecule BMP co-receptor a)
- RGMB (repulsive guidance molecule BMP co-receptor b)
- ROBO1 (roundabout guidance receptor 1)
- SIAH1 (siah E3 ubiquitin protein ligase 1)
- SIAH2 (siah E3 ubiquitin protein ligase 2)
- SLIT1 (slit guidance ligand 1)
- SLIT2 (slit guidance ligand 2)
- SLIT3 (slit guidance ligand 3)
- SRC (SRC proto-oncogene, non-receptor tyrosine kinase)
- TRIO (trio Rho guanine nucleotide exchange factor)
- TRPC1 (transient receptor potential cation channel subfamily C member 1)
- TRPC3 (transient receptor potential cation channel subfamily C member 3)
- TRPC4 (transient receptor potential cation channel subfamily C member 4)
- TRPC5 (transient receptor potential cation channel subfamily C member 5)
- TRPC6 (transient receptor potential cation channel subfamily C member 6)
- TRPC7 (transient receptor potential cation channel subfamily C member 7)
- UNC5A (unc-5 netrin receptor A)
- UNC5B (unc-5 netrin receptor B)
- UNC5C (unc-5 netrin receptor C)
- UNC5D (unc-5 netrin receptor D)
- WASL (WASP like actin nucleation promoting factor)

Link: https://reactome.org/PathwayBrowser/#/R-HSA-373752
